# TSC22D1 human tf ARCHS4 coexpression

Organism: Homo sapiens
Source: Enrichr library ARCHS4 TFs Coexp
Set type: genes whose expression correlates most with the named gene across public RNA-seq samples
Resource: http://amp.pharm.mssm.edu/archs4

Genes (299):
AASDHPPT, ABI2, ACTL6B, ACTR10, ADGRB3, ANKRD46, APBA1, APBB1, APLP1, ARHGDIG, ARMCX3, ARNT2, ASTN1, ATAT1, ATL1, ATP1A2, ATP1A3, ATP6V0A1, ATP6V0E2, ATP6V1G2, ATP6V1H, ATXN10, B4GAT1, BAALC, BEX1,
BEX2, BEX4, BLCAP, BMERB1, BNIP3, BSCL2, BTF3L4, C14orf132, C18orf32, C8orf33, CADM2, CALM1, CALM2, CAPZA2, CCP110, CD200, CELF3, CEND1, CEP170P1, CHN1, CHRM1, CLCN4, CLIP3, CLK3P2, CNN3,
CNRIP1, CNTN1, CRMP1, CSDC2, CTD-2547E10.6, CTNNA2, CYB5D2, DIRAS2, DLGAP1, DNAJC6, DNM1, DNM3, DPYSL5, DTNA, DYNC1I1, DYTN, EID1, EIF1B, ENO2, ESAM, ETFRF1, FAIM2, FDPSP4, FEZ1, FNBP1L,
FRMD3, FXYD6, GABARAPL2, GABBR1, GABRA2, GABRB1, GABRG2, GAD1, GDAP1, GET1, GLRB, GNAI1, GNAO1, GNG2, GPM6B, GRIA1, GRIA2, GRIA4, GSTA4, GUCY1A1, GUCY1B1, H3-3B, HECTD2, HLA-DOA, HLF,
HNRNPH2, HPCAL4, HSDL1, IDS, INA, IQSEC3, ITFG1, KBTBD6, KCNC2, KCNQ2, KIF1A, KIF1B, KIF3C, KIF5A, KIFAP3, KLC1, KLHDC2, LY6H, MAGED1, MAGED2, MAGED4B, MAGEH1, MAP1A, MAP1LC3A, MAP2,
MAP3K7CL, MAPK10, MAPRE2, MAPRE3, MAPT, MARCHF6, MCF2L, MCFD2P1, MEIS1, MLH3, MLLT11, MOAP1, MPIG6B, MTRNR2L12, NAP1L3, NAP1L5, NAPB, NCAM1, NCDN, NDFIP1, NDRG2, NDRG4, NDUFA5, NECAP1, NGRN,
NKIRAS1, NLGN3, NRCAM, NREP, NRXN3, NT5C3A, NXPH1, OLFM1, OR51B4, OXR1, PAIP2, PCDHB10, PCDHB15, PCDHB2, PCMT1, PCSK1N, PDE1A, PDE2A, PFN2, PGRMC1, PHYHIP, PHYHIPL, PJA1, PJA2, PKIA,
PLPPR4, PNMA1, PNMA2, PNMA8A, PODXL2, POLR3F, PPP2CA, PPP2R1A, PPP2R2B, PREPL, PRKACB, PRKAR1B, PRKCZ, PRNP, PRRT2, PSD, PSPHP1, PTP4A1, PTPN5, QDPR, RAB1A, RAB2A, RAB3A, RAB6A, RAB6B,
RBFOX2, RCAN2, REEP1, RHBDD2, RIMKLB, RO60, RP11-1180F24.1, RP11-17M15.2, RP11-208G20.2, RP11-420K14.2, RP11-51L5.7, RRAGB, RTL8A, RTL8C, RTN1, RTN3, RUSC2, SARAF, SCD5, SCGB1C2, SCHIP1, SCN2A, SCN3B, SCOC, SEPTIN3,
SEPTIN5, SERINC1, SH3GL2, SKP1, SLC12A5, SLC16A14, SLC22A17, SLC27A6, SLC6A1, SMARCE1, SNAP25, SNAP91, SNCB, SNHG28, SP9, SPARCL1, SPTBN4, SRP9, SSBP2, ST7, STMN1, STMN4, STMP1, STX1A, STXBP1,
SULT4A1, SV2A, SVOP, SYBU, SYN2, SYNGR1, SYNPR, SYP, SYT1, SYT11, TCAF1P1, TCEAL7, TERF2IP, TMEM130, TMEM35A, TMEM59L, TMOD2, TNFSF4, TPGS2, TPM3P1, TPPP, TRIM2, TRIM9, TRIQK, TRO,
TSPAN3, TSPAN7, TSPYL4, TUBA1A, TUBB2A, TUBB2B, TUBB2BP1, TUBB4A, TVP23C-CDRT4, UBQLN2, USP11, VAMP2, VMA22, VSNL1, VSTM2A, VXN, WASF1, WSB1, YWHAQ, ZNF112, ZNF25, ZNF260, ZNF287, ZNF365
